PERIPHERAL NEUROPATHY
Homo sapiens, Enrichr library ClinVar 2025

Set type: genes associated with a disease
Resource: https://www.ncbi.nlm.nih.gov/clinvar/

Genes (26):
- ABCA4 (ATP binding cassette subfamily A member 4)
- BAG3 (BAG cochaperone 3)
- BSCL2 (BSCL2 lipid droplet biogenesis associated, seipin)
- CHRNG (cholinergic receptor nicotinic gamma subunit)
- DYSF (dysferlin)
- FLRT1 (fibronectin leucine rich transmembrane protein 1)
- GDAP1 (ganglioside induced differentiation associated protein 1)
- GJB1 (gap junction protein beta 1)
- HINT1 (histidine triad nucleotide binding protein 1)
- IGHMBP2 (immunoglobulin mu DNA binding protein 2)
- MCM3AP (minichromosome maintenance complex component 3 associated protein)
- MFN2 (mitofusin 2)
- MKS1 (MKS transition zone complex subunit 1)
- MMP12 (matrix metallopeptidase 12)
- MPZ (myelin protein zero)
- MYBPC3 (myosin binding protein C3)
- NEFL (neurofilament light chain)
- NGLY1 (N-glycanase 1)
- PHKA1 (phosphorylase kinase regulatory subunit alpha 1)
- PMP2 (peripheral myelin protein 2)
- PNPLA6 (patatin like domain 6, lysophospholipase)
- PNPLA7 (patatin like domain 7, lysophospholipase)
- PRX (periaxin)
- SBF1 (SET binding factor 1)
- SBF2 (SET binding factor 2)
- SLC12A6 (solute carrier family 12 member 6)
